# Kidney-L2-Outer Medullary Collecting Duct Intercalated Type A

Organism: Homo sapiens
Source: Enrichr library Azimuth 2023
Set type: marker genes of a cell type
Resource: https://azimuth.hubmapconsortium.org/

Genes (9):
- CLNK (cytokine dependent hematopoietic cell linker)
- RCAN2 (regulator of calcineurin 2)
- ATP6V0D2 (ATPase H+ transporting V0 subunit d2)
- KIT (KIT proto-oncogene, receptor tyrosine kinase)
- SLC4A9 (solute carrier family 4 member 9)
- SLC26A7 (solute carrier family 26 member 7)
- ATP6V1C2 (ATPase H+ transporting V1 subunit C2)
- ATP6V0A4 (ATPase H+ transporting V0 subunit a4)
- ITGA6 (integrin subunit alpha 6)
